Organism: Homo sapiens
Source: miEAA, GO Annotations indirect mature

microRNAs (116):
hsa-miR-1228-3p, hsa-miR-1228-5p, hsa-miR-1229-5p, hsa-miR-124-3p, hsa-miR-1247-3p, hsa-miR-1271-3p, hsa-miR-1273h-5p, hsa-miR-1292-3p, hsa-miR-1343-3p, hsa-miR-143-3p, hsa-miR-149-3p, hsa-miR-16-5p, hsa-miR-1827, hsa-miR-197-5p, hsa-miR-1976, hsa-miR-30a-5p, hsa-miR-30b-3p, hsa-miR-30c-1-3p, hsa-miR-30c-2-3p, hsa-miR-3116, hsa-miR-3122, hsa-miR-3132, hsa-miR-3149, hsa-miR-320a-3p, hsa-miR-335-5p,
hsa-miR-342-5p, hsa-miR-3663-5p, hsa-miR-3689a-3p, hsa-miR-3689b-3p, hsa-miR-3689c, hsa-miR-3689d, hsa-miR-383-3p, hsa-miR-3913-5p, hsa-miR-3929, hsa-miR-4327, hsa-miR-4478, hsa-miR-450a-1-3p, hsa-miR-4537, hsa-miR-455-3p, hsa-miR-4633-3p, hsa-miR-4649-3p, hsa-miR-4651, hsa-miR-4664-5p, hsa-miR-4683, hsa-miR-4701-5p, hsa-miR-4708-5p, hsa-miR-4722-3p, hsa-miR-4722-5p, hsa-miR-4728-5p, hsa-miR-4735-5p,
hsa-miR-4770, hsa-miR-4775, hsa-miR-4794, hsa-miR-483-3p, hsa-miR-485-5p, hsa-miR-5186, hsa-miR-541-5p, hsa-miR-550a-3-5p, hsa-miR-550a-5p, hsa-miR-5571-5p, hsa-miR-5692a, hsa-miR-590-3p, hsa-miR-6072, hsa-miR-608, hsa-miR-6088, hsa-miR-6131, hsa-miR-6134, hsa-miR-6499-3p, hsa-miR-6500-5p, hsa-miR-6513-5p, hsa-miR-6516-5p, hsa-miR-660-3p, hsa-miR-661, hsa-miR-664a-5p, hsa-miR-665,
hsa-miR-6727-3p, hsa-miR-6737-5p, hsa-miR-6742-3p, hsa-miR-6746-5p, hsa-miR-6747-3p, hsa-miR-6747-5p, hsa-miR-6765-3p, hsa-miR-6771-5p, hsa-miR-6779-5p, hsa-miR-6780a-5p, hsa-miR-6783-3p, hsa-miR-6785-5p, hsa-miR-6788-5p, hsa-miR-6791-3p, hsa-miR-6799-5p, hsa-miR-6807-5p, hsa-miR-6808-5p, hsa-miR-6812-5p, hsa-miR-6819-5p, hsa-miR-6829-3p, hsa-miR-6840-3p, hsa-miR-6851-5p, hsa-miR-6852-5p, hsa-miR-6861-5p, hsa-miR-6874-5p,
hsa-miR-6880-5p, hsa-miR-6883-5p, hsa-miR-6884-5p, hsa-miR-6890-5p, hsa-miR-6891-3p, hsa-miR-6893-5p, hsa-miR-7106-5p, hsa-miR-7160-5p, hsa-miR-7846-3p, hsa-miR-7977, hsa-miR-8070, hsa-miR-887-5p, hsa-miR-939-3p, hsa-miR-940, hsa-miR-944, hsa-miR-98-5p

microRNA set: natriuretic peptide receptor activity (GO:0016941)
